extracellular matrix structural constituent conferring compression resistance
Sus scrofa, Gene Ontology annotations

A constituent of the extracellular matrix that enables the matrix to resist compressive forces; often a proteoglycan.

Identifier: GO:0030021
Parent terms: is a extracellular matrix structural constituent
Child terms with annotated genes: structural constituent of tooth enamel (3)
Aspect: molecular function
Evidence codes: RCA reviewed computational analysis

Genes annotated directly (5):
- BGN (biglycan): enables, RCA (occurs in heart left ventricle) PMID:22261194
- CHADL (chondroadherin like): enables, RCA (occurs in heart left ventricle) PMID:22261194
- DCN (decorin): enables, RCA (occurs in heart left ventricle) PMID:22261194
- LUM (lumican): enables, RCA (occurs in heart left ventricle) PMID:22261194
- PRELP (proline and arginine rich end leucine rich repeat protein): enables, RCA (occurs in heart left ventricle) PMID:22261194

Further genes annotated to more specific terms (3):
- AMBN (ameloblastin)
- AMELX (amelogenin X-linked)
- ENAM (enamelin)
